Organism: Homo sapiens
Source: ChEA3 tissue library, brain
Content: genes co-expressed with the factor in samples of this tissue

Co-expressed genes (300):
QKI, PLCG2, LIFR, FAT1, ERBIN, MIB1, MED13, EIF4B, MEGF10, SPAG9, SACS, ADGRV1, BIRC6, DDX6, ARHGAP5, ALMS1, PTAR1, NRSN1, TNPO1, TAOK1, FAT3, HNRNPC, RFX3, SMCHD1, NUFIP2,
LRP6, ASCC3, RBM12B, USP9X, CANX, HIPK3, CEP192, ROBO1, RLIM, RP11-146E23.2, KIF5B, PANK3, XPO1, FABP7, PDS5A, AGTPBP1, KLHL24, WDFY3, ARL5B, PTPRZ1, SOS2, MEX3C, CEP170, NPAS3, CTNNB1,
SESN3, CSDE1, MAN2A1, KLHL11, HMGCS1, PCM1, PREX2, SEPTIN11, DST, EDNRB, AFF4, CAND1, FRYL, WDR49, PIK3C2A, GPSM2, CDK6, RBM27, SUCO, TMEM123, OSBPL8, SPATA13, BTAF1, SCAF8, ATM,
GAB1, SQLE, TXNIP, TMED7, UBR5, H2BC21, SIPA1L2, PRKDC, FGD4, FEM1B, MATR3, ITGB8, KIF11, ITGAV, TRIM24, SALL1, ZMYM2, PLLP, USP34, DICER1, RIMBP3C, TBC1D12, ZDBF2, PPEF2, TMPO,
ELOVL2, PHKA1, SCD, H2AC8, VPS13C, H2BC5, MACF1, DHX40, TMTC2, ZC3H12C, FNDC3A, KLHDC8A, TRIB2, SOCS4, FZD3, CKAP5, RIMBP3, DOCK10, VCAN, MPDZ, CRYBG3, PPP1R15B, SF3B1, H4C5, XRCC5,
WAPL, IPO7, PUM1, NUCKS1, KDM3B, SEPTIN2, NF1, DMXL1, HIP1, HMGCR, H4C8, H3C2, PCNX1, ARAP2, PTPN13, NES, ZNF254, FBXO30, TRIP12, RPS3A, WSCD1, RBM12, DENND4C, HEATR5A, ANLN,
MGA, GTF2I, LBR, ADGRL2, IDH1, UTRN, FNBP1L, HECTD1, PDE4B, NRAS, VANGL2, SETBP1, HNRNPU, NUP133, RPL34P17, CTNND1, TCF12, DPY19L3, KIAA1958, ZNF800, NOTCH1, DOCK11, ID4, SP3, SRSF1,
EPHA3, NBAS, P2RY1, H3C1, H3C7, PIKFYVE, H4C4, CRNKL1, ZNF507, PAG1, MIR9-1HG, STAG2, KLHL15, DNM1P47, ZNF460, POLR2B, ZBTB33, ZKSCAN8, ZNF528, NSD2, SOX6, RP11-404G16.2, H2BC11, OR4N1P, H2BC8,
HLTF, PCDHAC1, KIF1B, IPO5, ZMYM4, H3C8, ZNF532, RNF180, GTF2A1, NUP153, CHD9, CEP350, MCL1, PPP4R3A, DHX9, H4C2, TRIM2, CTNNA1, H3C6, BMPR1A, TOP2B, EEF1G, NOTCH2, H3C13, ZNF644,
TM9SF3, ANKRD50, TMEM170B, CENPF, TULP4, STARD4, RHOBTB3, CAPRIN1, AKT3, KDM3A, PTP4A2, GNB4, DDX17, ANKRD17, HEATR1, ZNF146, KLHL9, CCNB1, CPD, TMED10, XPO4, CPNE3, ZEB1, DIP2B, AC013264.1,
SMARCAD1, RUFY3, CCNA2, NUSAP1, PELI1, FAM135A, TRPS1, MSH2, SLC12A2, RIF1, RC3H2, ZFR, H2BC18, RP11-14N4.1, TEAD1, H2BC4, SLAIN1, NONO, RACGAP1, ARHGAP12, TNIK, ZFYVE16, ZNF106, CCNT2, SMAD2,
RASSF2, RP11-231C18.3, EPB41L5, KIDINS220, APC, H4C11, SP4, KDM5A, NRIP1, H3C10, ZNF462, PCDH9, ARHGAP42, KDM1A, AIG1P1, ZNF148, ANOS1, AL109923.1, SLC35F5, USP47, MAP4K4, ZNF91, ASPM, KAT6A, KATNAL1

Transcription factor: ZNF24 (zinc finger protein 24)
